Term: placenta (part 1 of 3)
Species: Sus scrofa
Database: TISSUES (Jensen lab), experiments channel; confidence from 1 to 5
Description: The vascular organ in mammals except monotremes and marsupials that unites the fetus to the maternal uterus and mediates its metabolic exchanges through a more or less intimate association of uterine mucosal with chorionic and usually allantoic tissues; also: an analogous organ in another animal.
Identifier: BTO:0001078
Parent terms: is a internal female genital organ; part of fetus
Aspect: BrendaTissueOBO

Genes annotated directly: confidence 0, Array (3200):
MAGEF1, PCGF6, CNPY3, KIF27, WDR46, CD3D, AK8, RGS17, TINF2, GUCA2B, TCEAL4, DIPK1B, SMC1A, CTNND1, NDUFAF1, TGFB2, WASHC1, CLYBL, GGPS1, KIF1C, FOS, TRIM29, RCAN2, PCYOX1L, INTS2,
RNF20, TIMM22, RBM24, PRKAA2, MTM1, THAP5, RRP9, ITGB6, MRPL13, IZUMO1, GMNN, PIR, OLIG1, HGF, THAP9, QRICH2, ARHGAP45, FGD5, TBX15, PDE4B, LRRTM3, EVPL, SERPINE3, SLC25A26, OR6V1,
SV2B, DCLRE1B, MAP2K5, RBM27, PLAAT3, LRRC8B, WNT2, MRM1, NMNAT2, MIR130B, C11orf1, MSRB1, CLC, SLC9A9, RNF214, FAM81A, CLN5, GHRHR, TMEM239, TRAF2, CFP, ZCCHC8, MYRIP, MAMDC4, PACSIN1,
TRHDE, MAIP1, MEIS3, HIPK3, ZNF655, SCN8A, FAM117B, ARPIN, RELN, CALHM2, MFAP5, GPD2, INO80E, CYBC1, ALKBH4, RAD52, RLF, VPS18, IFFO1, HSPA14, NDOR1, TAF1B, PCDH15, C8G, GON7,
FCSK, IFNAR2, CSKMT, LOC100525318, NXPE3, NAGPA, WASF3, FAM177A1, UBR7, RNF182, P2RX6, C5orf34, APIP, TSEN2, RABGGTA, PLA2G2C, MESP1, CLCF1, SHROOM2, PKNOX2, SLFNL1, GGA3, PRRC1, FHL2, C5orf22,
ADRA1D, ARHGEF1, PRMT9, LOC100738479, ARID4A, BCL11B, ATP4B, LOC100520329, LIG1, ZNF276, NEK1, LRRC1, TRMT61B, ARMC7, TMC4, PDZD7, PAQR4, PRPS2, EXOSC8, PSAT1, F1RYH2_PIG, B3GALT2, ZBTB8B, CYP2W1, SLC22A15,
LOC100522130, MSMB, STX4, FBLN7, CHPF, LOC100156062, SLC16A9, MTERF2, B3GLCT, HOXB2, FAM234A, NIM1K, FKBP5, MRPS27, KMT5A, CUEDC1, ALOX15B, UGGT2, CYP39A1, FA2H, MCRIP2, MIR196A-2, I3LA07_PIG, BCAS4, DRAXIN,
SLC45A2, JCHAIN, PHACTR3, DEFB1, SFTA2, C19orf12, BBS4, FAM162B, ABI2, ALG9, PTOV1, DHX8, NANOG, ZNF268, PRDM1, KCND2, SLC35D1, PLIN1, AKIP1, GJB1, MIR411, RRN3, NPAT, CILP, AHCYL2,
VRK1, KLHDC7A, SERPINA3-2, FASTK, PLGRKT, ANGPT2, ZNF2, CYFIP2, THBS3, EZH1, P4HA2, SEMA3B, CDON, THSD1, LPCAT1, CRYZ, SYTL5, CEP85L, RABGEF1, NDUFA6, KRTCAP3, TNXB, KATNA1, SOAT1, PAEP,
LRRC24, FTH1, MRM3, ZBTB35, ANGEL2, MIDEAS, ZNF438, NCOA7, METTL23, C17orf80, ITGB1BP2, PLA2G6, XRCC3, MUC2, TRAIP, PMS2, BTBD8, TRDN, HOXB6, MASTL, KIFC3, SUMO3, CCNJL, DCP1B, FAM78A,
ZNF572, FAIM2, ANKRD60, EGLN2, SAE1, GLT8D2, SP110, TTC4, RUNX1, DSPP, ARL11, SNX20, CRYBB3, MIR34A, TNFRSF17, BHLHA15, TULP3, TNNI1, SLC27A3, MED27, MIR324, PLCE1, LEO1, DGAT1, CNNM4,
ESAM, FLOT2, FIG4, FILIP1L, OSGIN2, ANK1, LRP3, TBC1D19, UNC13B, CSPP1, EID1, CHST12, PPEF1, TUSC1, THSD7A, LIPM, WDR43, MRPS25, WFDC3, NKIRAS2, UNC119, G2E3, SNX11, EPN3, MAD2L2,
UNC5D, PRKAR1B, VANGL2, VDR, HMGN3, MMRN1, HEY2, WDR76, TBC1D32, ZNF365, PPID, LSM3, GLTPD2, GSE1, LOC110258642, RAB26, TSPO, ACBD6, ZUP1, NCAM1, LOC100153093, DLEU7, A0A286ZW56_PIG, INTS4, DNAL1,
USF2, C1orf112, MST1, SMAD7, TTLL4, PWP1, TUBGCP4, ROPN1L, SFXN2, CHCHD10, ORC3, CAPG, ECHDC1, XYLB, MAN2C1, ABHD17C, MAD2L1, MX1, DHFR, MIR98, TTC9, ANP32E, DYM, ZNF839, KDM3A,
NLRC5, ZNF606, SNUPN, VILL, SSU72, TMEM51, FEN1, GNAZ, DTL, TIMM21, IGDCC4, FOXJ1, CHN1, EDAR, CENPK, PITX3, FAABTP, MAFF, NOL8, GPR83, MRPL35, SH2D4B, AMIGO1, MCTP2, DMTN,
CASP6, CFAP20, IQUB, FAM217B, PRRC2B, NIPAL4, DIP2B, XRCC6, POLR1H, UBN1, SARNP, RAB11FIP5, ZNF76, LOC100624086, SMC2, A0A287B6P1_PIG, ZNF648, DSN1, LRCH2, GSTM3, UIMC1, PPP1R9B, SLIT3, SLC4A3, IL12A,
KLHDC7B, POLR3B, NAAA, PLEKHG5, SMC4, FOXI2, FBXO7, SPRED3, CSRNP3, ZNF287, NECTIN3, MBD1, IGFALS, ITGAM, MTO1, AASS, MAP3K12, HELLS, SIRT1, DHRS4, HAUS7, GANC, PERM1, POLE, MATCAP2,
ZNF175, APTX, SDR9C7, ZNF354B, PTGR2, METTL1, NPLOC4, KATNAL2, LPAR3, ZNF26, KCNC4, LDB3, ADPRS, REL, PHLDA2, UTP11, POLL, EFNA5, SLC31A2, RALGPS1, CACNA1E, FAM117A, EIF2B3, TCHHL1, HSPA12A,
CCL4, GNB3, TBK1, SCN3A, ZCCHC4, TRIM25, FXYD4, KMT2B, FUNDC1, LOC100522225, EDN3, CCN4, BTBD17, RET, CORO1A, HES3, DARS2, NELFB, MZT1, HSF1, LOC100153094, TENT4A, SIK1, CRTAC1, TMEM158,
UNKL, SELENOT, MX2, RHOH, OR51E1, FBXW8, BICDL2, YIF1B, PFDN6, INIP, PDGFA, F1S975_PIG, DDX51, ABHD10, SIRT5, C1H15orf61, RPA1, XIRP2, LTV1, L3MBTL3, AHI1, UBE2J2, SMYD5, EPHX3, GRK5,
PFKFB1, ST3GAL1, MRPL12, RFC5, RAC2, PCDH19, POLR3GL, IGSF8, WDR45, NCAPD2, EFL1, PARS2, SP4, DNAH12, ITGBL1, SFMBT1, PPME1, POFUT1, TLE2, UPF2, SESN2, MTG1, B4GALNT1, PIK3R5, CCNYL1,
TNIP1, RASGRP3, OTUD6B, ARK2C, LOC100157785, YBX2, POLR2H, ABCG8, TAF6L, CDKN3, POU2AF3, KIF24, ANKMY2, LMLN, LONRF3, SETD1A, HIRIP3, HCLS1, SLC5A9, LOC100157955, GBE1, MRPS18B, A0A287AP59_PIG, POLH, MAGEB18,
UBXN2A, ELMOD3, IFT38, GET1, RCCD1, TIGAR, PSMD9, GDAP1L1, ZER1, LOC100524855, GXYLT2, CDH18, KCNC3, SCN5A, CENPW, S100A14, F1RXJ3_PIG, PIN1, ASNSD1, CRB2, SRM, RUFY3, TTC24, AP5M1, RBM48,
TBC1D15, MOB3C, BICD2, ZNF830, ZMYND10, ROBO4, IL17RD, PFDN4, SPACA6, SNPH, P2RY14, RASGEF1B, PRDM10, PDZRN3, PMM1, CENPC, DBF4, PAG1, PRMT7, CAV2, MSANTD2, S100PBP, TSPAN11, HHIP, GTF2H2C,
PKLR, RNF40, SALL1, DPF2, ALDH4A1, GNPDA2, ZNF239, TM4SF18, LOC100155678, AMIGO3, STRA6, TLR9, ZFYVE27, ZNF185, FBXO24, LRRC3B, MLH1, IFT22, ELAC1, ETV1, SSX2IP, KCP, ZC3H3, SLC32A1, TSTD3,
ZNF18, TBC1D12, ID1, VIPAS39, GALNT9, PPP1R3G, SLC7A10, MGAT3, LHX2, DCLRE1A, HINT3, MYL1, APBB1, NSMAF, TRMT2B, SPATA13, A0A5G2R6Z1_PIG, TTF1, PHF8, TAF13, ZNF689, BPIFA1, OGG1, MOXD1, ACOT8,
LRATD1, LRSAM1, RHBDD1, SLC41A2, NCKAP5, LAMTOR2, HPS5, CA11, RDH14, USP13, MR1, EMILIN1, PARP11, OSGEP, GADD45B, LETM2, DPP10, ARAP1, USP28, OSGEPL1, STRIP1, RPS6KA1, CCL21, ZNF428, MIER1,
RFXANK, LOC100626147, GSTCD, NUP35, LOC100153366, APOOL, ZDHHC14, RRP12, ITIH4, ABLIM2, PRKCZ, ssc-miR-92a, L2HGDH, KLF1, CPA2, ABCC3, AZIN2, THAP7, RAI2, OLFM1, NPHP3, DYRK3, MAPDA, TMEM176A, ENGASE,
KATNIP, FBXL6, F1S7L1_PIG, ZNF146, KDF1, NKX6-1, ZNF629, ARL10, GPR158, ADAMTSL4, PARD6G, ZBTB33, ZNF174, CRELD1, ING2, TRIM21, ATP2B3, SLC9B2, ENPP2, PPL, DCAF13, CCDC102A, SLC24A2, AMELX, PCGF3,
THYN1, C12orf10, ERFE, TRIM3, MATN2, GATAD1, MDGA1, CSMD2, ESRRB, GRB7, METTL24, MGAT5B, HS3ST3A1, GRK4, IQSEC3, AIG1, LOC110255374, CC2D1B, I3LND9_PIG, PRKN, DMRTA2, GIPC2, MRPL46, PLEK2, AOC1,
NSUN7, DIXDC1, A0A5G2QZ01_PIG, RAD51AP1, KNDC1, LYSMD4, PRDM15, FGFR3, PRTFDC1, EIF2D, SNRPA1, CHD1L, BORCS5, LMO3, ADGRG5, VIL1, HMX3, MINDY3, CADM4, ZNF541, CPEB1, RANBP17, IKBKG, HNRNPLL, CCDC120,
LOC100516631, WDR87, RNF135, ELAPOR2, CD83, FOXP2, DCUN1D5, RBBP9, PLCH2, BHLHE41, TSPO2, ZNF48, SDCBP2, NMD3, RPUSD1, COL8A1, DNM1, PEBP4, TMEM106A, DNAJC11, ZNF274, KRT15, MFAP3L, C6H1orf174, MYC,
JAM2, TG, CRLS1, EVI2B, NOL10, PRSS56, NCAPH, SOX9, DZIP1L, AKAP7, VRK2, PHC1, DPH1, SESN3, CD68, TPPP3, TESPA1, SDC1, TCEAL3, CFTR, ABITRAM, STX11, TAFA3, COMTD1, SLC68A1,
SCUBE3, RAD18, LAPTM5, FGG, STYXL1, TCEAL1, NOB1, GRIN2C, SCNN1D, PUS7, SOHLH1, HAMP, GFAP, TGFB1, PARVG, NHLH2, TXNRD3, GK5, EIF3M, ID4, CRNN, TRAFD1, ANKZF1, TPM4, VAMP2,
EXD3, CUTC, CDK1, TMEM42, IL17RB, TRIM65, KLHL21, LRR1, CD22, SNRPE, CCAR2, NEURL3, IRGQ, LGALS4, SYT12, EIF2AK2, POLR3F, FIGN, TMEM200A, SNRPD3, CCDC88A, HOXA4, CLIC2, TCP11L2, POLG,
ZNF335, SACK1B, ADRA1B, DUOX2, NUDT13, CXXC5, MCM9, PHF23, SNTA1, SLC5A2, ANKRD29, A0A287B8J8_PIG, LTBR, ITFG2, C16orf58, ACYP1, RAB3B, ZNF777, RABGAP1L, K7GRN6_PIG, DLK2, POU6F1, TACC2, IRF2BP1, MIR192,
IFNA1, SNTB2, ssc-miR-1249, RNF6, ABCD1, LOC100518330, BEX1, MYO19, GRHPR, LOC102158693, SPATA20, PPP2R5B, DAXX, PKHD1, ZNF184, PGLYRP4, TUBA8, G6PC3, TBC1D2B, DAPP1, WNT7A, POLB, TCF15, KIF15, TBC1D20,
RINT1, PACS1, RCL1, NELFA, MAP9, CHCHD4, ADCY1, ADPRH, HSF2, BFSP1, SEMA4F, GGT5, SGK3, ZBTB47, NR3C1, NDUFA5, C12orf29, ORAI2, MIR133B, RPS11, HCRT, SAV1, TMCC2, CCDC69, TLN2,
SOX11, DDX60, A0A5G2QZE0_PIG, NEURL1B, TMEM117, PXYLP1, ARHGAP18, INTS13, GATA5, DCAF10, S100A10, LOC100513863, ssc-miR-155-3p, AATF, ZC3HC1, TBC1D10B, SF3B6, SHARPIN, BLMH, DMAP1, CTTNBP2, CCDC60, C9orf131, CTRL, ALDH16A1,
LOC100624131, RBFA, FREM2, SCYL1, RGS10, SASH3, PCNP, TASOR2, FAM185A, SMPD3, BCDIN3D, DYSF, EXTL2, CYP2D6, METRNL, RECQL, OIP5, BCL3, PAOX, BIN3, FNDC1, CRACR2A, SETD9, MT1A, HDAC10,
RAD54L2, DTX3L, MANBA, CIDEB, IL18BP, TTR, KCNIP1, TM6SF1, VRK3, BCORL1, PFDN2, ASNS, KRIT1, GPRASP3, SHB, GPD1L, OTUD7B, SORCS2, BICDL1, ANKRD6, KLHL20, SDSL, CENPA, PSMA2, LOC102164650,
NEK8, SLC26A1, MRPL1, RCHY1, ITIH2, GMPS, TACO1, CDH6, INPP5F, TSFM, BCKDHB, KDM8, LOC102167001, MTFR1, TMEM44, CDHR3, KCNK6, LOC100154979, NOP2, KSR2, FAM170B, SLC28A2, PIP4P2, ESR2, CHRDL2,
MYCN, ADORA2A, PCSK9, NEURL4, RGP1, ATR, CARD10, CAPN3, IGSF9, ANO9, A0A5G2RFA1_PIG, MBD6, IRF9, ASB11, STIP1, AHSG, SLC19A2, CCDC61, STARD10, STX1A, NRIP2, TRMT1L, METTL21A, NEDD4, TRABD,
LMBR1L, MCRS1, E4F1, MIGA2, MAST2, EXO5, SLC25A15, CDH22, SCARF2, STK40, WNT9B, RIC3, INS, EGLN3, RPTOR, WDR75, CCDC12, C12orf66, EXOG, SETDB1, GABBR2, CHEK1, PTPN7, PRKAG2, GRK7,
FOXD4, ITGA11, LOC100516454, DUS1L, TMEM185A, DNAJB14, SLC30A8, CDKAL1, SLC4A1AP, LOC100516084, GNPTAB, NTMT1, TRMT13, FARP2, ARL4A, PTCRA, ssc-miR-769-3p, TRMT10B, ORC5, FAM20C, CPB2, TRAPPC14, KAT8, DMRTB1, SPSB3,
DDX31, MALT1, IMMP2L, DDX20, KIAA0040, DENND2C, STK33, IZUMO2, PGM2L1, IPO8, SUSD3, KATNB1, SCLT1, LIMS2, SEPTIN3, MYBL1, DPY19L4, PNO1, SEMA4C, MRPL28, TYW1, TAF3, CRISPLD2, ZC3H6, ATG9B,
GPR176, ISG20L2, BACC1, PTRH2, OAZ2, DCPH1, NPR2, TSPAN5, ZNF250, SFXN3, TYMS, ALG13, CDKL2, INTS7, MTMR11, F1RIK6_PIG, PKIB, TTLL3, LOC100154757, STC2, TIE1, NUDT1, NCAPD3, CLIC5, TDP2,
HDDC2, DENND4B, DNAJC12, TIMM29, SMARCE1, SP9, SIPA1L2, ACSM5, I3L7K4_PIG, HNF1A, ZDBF2, ZNF514, TMEM67, RIMS2, SELP, TP53I13, GLI4, ZNF687, CFAP58, OPRK1, ZNF7, MYEF2, CCDC66, REV1, CHFR,
RANBP6, PIDD1, DNPEP, PRKG1, ISCA2, C5H22orf23, MPI, ADAMTS12, GLI2, SGCG, OPLAH, ZFAND2A, GRP, SHE, HS6ST2, TTL, CD3G, LOC110259080, ILF3, OXNAD1, LOXL4, POLR2J, HEPH, TUBGCP6, NUBP2,
ESPNL, IFT54, MCM8, PDE12, PTGFRN, ARAP2, RNF222, A0A5G2QGQ9_PIG, NRG3, TCTN2, FTSJ1, SCAF1, KCNA3, REM1, ZNF792, XYLT1, F1SUX2_PIG, RUFY4, SFRP5, GLE1, LCAT, LOC100621521, BANP, CA5B, TMEM139,
WNT10B, RMP64, TRIM35, TSPAN7, OTOS, LOC100739490, HYAL2, R3HCC1L, SMTNL2, KRT10, IGFN1, NDP, SMC5, ZNF711, CHD1, MYO18B, BHLHA9, RNASEH1, TTC38, INTS5, SLC2A11, SPG21, SDF2L1, LOC100524508, THUMPD2,
SLITRK5, PTH1R, CTSO, COL15A1, ATP1B2, THUMPD3, RASSF4, TARBP2, CD72, FOXB1, SLC4A7, TRIM62, FERMT1, CHST7, PHF19, COLGALT2, ADAM8, NFKBIA, FNTB, SLC46A3, BCAM, GLI1, SLC30A4, VWA1, CENPV,
FRMD8, FAM110B, RITA1, MED24, LOC100512174, INSYN2A, TMTC4, FAT3, ZC2HC1A, CALCR, UNC80, BUD23, FBXW10B, MTAP, ADAP1, LIMD2, P2RY12, TP63, SLC35E4, DLG2, DHX34, WDCP, STRADA, FAM131C, LGR4,
ETFRF1, DUSP15, DOCK2, NAA38, GGCT, BAP1, APOO, HECTD4, KCNJ14, HID1, PAK3, AURKB, RPAP1, KIAA2012, FBXO17, VPS37D, INTS8, PARP3, USP5, NAV3, SKA3, SH2D3C, TUBGCP2, NADSYN1, CDIP1,
TOP3B, REEP6, LCP2, OSBPL7, DIPK1A, ADCY4, ATP10D, RPL17-C18orf32, LOC100738739, PSMG4, IYD, COA4, NOVA1, PLEKHH2, KRT25, GPR153, UPK3BL2, USP19, NUP188, CASP9, GSTO1, ABL1, MRPS14, CHM, FIGLA,
FES, BCL7B, GALE, INPP1, TGS1, TCF23, ANKS3, LRIF1, NT5C, COP1, MRAS, ZNF79, ULK2, PXDC1, CARNMT1, COX18, PPP3R1, CDC40, ARHGAP23, VAMP1, FGD3, MYT1L, PPP1R35, KRT75, DOLK,
SMG6, TCHP, MMP11, CDH23, REPIN1, TFPT, EXOSC3, DHRS1, ELMO3, LRRC73, ADGRB2, SLX4, AP4B1, GALNT5, ZNF641, MIR323, TUBB2B, TIPE3, ITGB3, PARP8, EMC9, ATG2A, MNX1, FXYD2, LRP8,
DPH5, IPO11, RBM12B, TTC7A, TRAPPC2B, CCT8L2, RNF141, DLX1, ETHE1, ZSWIM8, TTC5, TRIM68, MAP2, CCDC33, EPHB2, TMEM176B, USB1, DPEP1, SNAPC3, ZBTB16, ACOT13, ZBTB18, SMIM19, FKBPL, ATF5,
CLDN17, FOXA2, TLR8, POLR1F, LRRC4, DZIP1, ZFTRAF1, LEP, CCDC170, ZNF512, CDX2, ZNF451, LOC100513868, PRKCG, ADRA2B, TDRD12, LACC1, SLC12A9, STEAP1, ALOX5, FRMPD2, RFWD3, LRRC8C, ARID3B, TUBGCP5,
MORC3, RAB29, ERCC4, ALDH1L1, SNORC, REXO5, TRIM4, DCTN3, QRFPR, AGAP3, TMF1, BOK, CTDP1, HACL1, AKIRIN2, MPDZ, RGSL1, MPLKIP, LEMD2, VTI1B, CPSF2, MEGF8, CEP97, YOD1, LYSET,
SIRT7, DNTTIP1, ASPHD2, HOXD10, TPBG, COPS9, RBM4B, ATAD3A, PTGR1, NFATC4, SCCPDH, CRISPLD1, RAD17, SLC25A40, ZSCAN12, VWA5B2, PNPO, UNC45A, MED25, MROH6, NDUFAF6, ZBTB26, NPSR1, PELP1, A0A5G2QQM5_PIG,
IFT43, ATAD2, RBM17, HYAL1, DAPK1, LOC100153925, ARHGAP27, NDUFB11, SPRY3, LOC100519473, SYT9, PRR15, NUDC, FCAMR, RP1L1, PREX2, GPRIN1, VSTM5, BARD1, PRPH, OLFML2A, ATXN7L2, CCNQ, EVI5L, S1PR2,
FZD10, GATA4, RASIP1, EIPR1, BLTP3B, CRELD2, ALG12, PRPF40B, C2orf73, LIN52, MTIF2, USP36, ARL2BP, GDPD2, SCRN3, NR2F1, POU6F2, DNAJB5, PPP2R5D, TMEM208, LOC100519177, ZNF143, TFE3, LCMT2, LOC100620532,
ACAA1, BST1, FAM76B, ZBTB1, PROCR, EML3, IFRD2, CAPRIN2, BTBD19, MEOX1, CTNND2, NFATC2, CGREF1, DCPS, CSTF2, RABL6, GP2, GTF2H3, STX12, MC3R, TRIM66, PABPN1L, ALKBH2, SFSWAP, ADAMDEC1,
TLR5, POLI, TFEB, EIF4ENIF1, COL8A2, FSD1L, CACNB2, WRAP53, AP3M2, PRDM6, RILPL2, GEMIN2, RNF123, NTN5, CYP2U1, SLC18A2, CARD19, TMEM128, RHBDD3, ABCG5, C15orf39, RHOBTB1, AMOTL2, SLU7, QPCTL,
OSBPL6, SIX4, ZNF684, FLYWCH1, CDKN2C, IFIT2, WRAP73, TMPRSS5, ZNF770, F13A1, ANKRD1, PYM1, UBE2O, KCNQ4, LTA, CHMP6, PALMD, ATIC, C1RL, GZMB, MSI1, ZNF449, DENND3, TMEM145, STBD1,
WDR12, SEMA4G, GTF3C3, NECTIN1, TMEM101, MRPL50, MON1B, DNAAF5, PLEKHO1, NKX2-1, TRMU, ATOH8, SCML2, SPATA3, LOC100736569, PPARA, ZNF671, WDR3, HPS1, F10, RBM41, LPAR4, LPIN1, DHX30, RRM2,
GEMIN5, ARHGEF15, HTT, LDLRAD4, SPRY4, TMEM102, SLC2A4, LETM1, ZNF202, USP35, TSPAN33, PHTF2, MEMO1, KIF21A, TMEM230, WNT5B, MKRN2, CCDC51, ITGA2B, CIBAR1, PLK3, PDE1B, CD38, MIB2, NUP107,
CNOT6, OR51E2, INTS1, DEDD2, EYA1, CTNNA2, FOXE3, A0A5G2QK97_PIG, TCEANC2, ZBTB2, MLX, MRPL2, PHKB, WDR37, SLIT2, FLNC, ATP6V0D2, XYLT2, GRHL2, WAP, HCK, STAMBPL1, USP21, HBM, AICDA,
BSPRY, SLC26A2, PLEKHD1, MORN2, PHF1, FNDC4, HOMER2, CPA1, QRFP, URB2, NFRKB, PPRC1, PPP5C, CEP290, NICOL1, KDM6B, ZEB1, TTBK2, PLEKHS1, CACNB3, RAMAC, IL10RA, PIGH, KLHL13, KIAA0754,
ADGRB3, CDKN2A, FGF8, CCHCR1, RNF144B, FOXA3, VENTX, NCKAP5L, PPP1R12C, HEXIM2, OLFM3, ANKRD33B, TLL1, LDHD, SLC25A32, LOC100621423, THG1L, TBC1D16, CEP131, ESRRG, DHX40, ADA, EHF, SEMA3F, CDR2L,
GTPBP10, TMEM107, BCAP29, ZNF831, METTL2A, SEC13, CDK2, FOXI1, CACNA2D1, ACAD11, ATG4C, DBP, GRM7, TLNRD1, CCNJ, ZDHHC18, SCNM1, TSR3, PHKG2, FBLN5, HMX1, HSPA12B, IL17RC, TIMM10B, ABTB1,
NEFM, HMGXB3, SLC35A1, CXorf38, DDX23, PRKDC, OMA1, SLIT1, ADD2, RHBDL1, NFYB, BICD1, MSANTD4, PROX1, TRIM13, ODAD4, POGLUT1, MRPS11, CYP21A1, DENND2B, NME2, C2orf49, CCNE1, A0A287BKK9_PIG, PLD1,
POLR3C, ZNF789, MTFMT, EXD2, LRRN3, THBD, TESK2, SIGLEC5, TGDS, GPLD1, METAP1D, TATDN1, SPRTN, WNK2, LIN7A, KLHDC8A, NEMP2, GTF3C1, RPRD1A, LOC100511340, TARS1, SMAD3, NUB1, FIBIN, ING1,
VSIG10, METTL25B, JMJD6, MT-2B, NR1D1, CWC22, NPTXR, VPS33A, LRRCC1, HUS1, COMMD6, LOC100514860, ZNF467, BCL2L14, LOC100627167, SEC61A2, TRIB1, PLK1, AGFG2, CACNG5, NARS2, CHRNA10, RORB, CISD3, PMS1,
RPUSD3, I3LFU3_PIG, ZSCAN26, CADM2, APLF, PCMT1, SLC16A7, C3H2orf42, WDR27, GNPAT, CHODL, LYPD6B, CLCN1, SACK1A, MIR146B, PTCH1, DKK2, ACAD10, CD37, ING3, TENT5B, ANKRD13B, SLC35E3, RRM2B, MLH3,
RHCE, LOC100158011, GALP, SYT11, TOR4A, LRRK2, DNAH10, EMILIN3, COL9A2, EDN1, BLOC1S5, RIMS1, LOC100521562, AP2S1, DUSP13B, PEX14, PCED1A, MGME1, CCN5, FAM133B, NPW, ABCB11, NRF1, CD300LG, IKBIP,
TMEM98, NGB, GPR160, THOC6, ARHGEF40, SNX21, CUL5, RARS1, PRR19, PLCD3, SRSF12, NOL6, WDHD1, TAMALIN, CCDC14, RPL22, ACOX2, CHADL, CD8A, ERCC8, TLCD3B, PEX11A, CCDC107, UTF1, HOXC13,
BANK1, ABCG1, NGDN, LOC100513517, RUVBL2, TDRD1, EVC, WDR62, PCSK4, PIAS3, LSAMP, ZW10, IHH, TRAPPC12, TFPI2, CHMP1A, EEF2KMT, AKT3, ATP5ME, TRMO, TKTL2, RCAN3, MESP2, LOC100153340, IFI35,
SPOCK2, ZNF582, SYPL2, GABPB1, KCTD11, PNPLA8, P3H4, SGSM3, ZNHIT6, OBI1, MIR95, CDCA7, NLRP7, SNX16, HELB, DPP6, KIRREL3, CLEC7A, DNASE1, EXOSC2, GSTZ1, NMNAT1, RTCA, ASPNAT, OXCT1,
SDHD, CRY1, NRXN2, CRYM, C2orf72, CREB3L4, EARS2, SEL1L3, LIPT2, DNAJC2, HACD4, ssc-miR-28-5p, CDH16, RBKS, PLK2, RCBTB1, SLA-DMB, ATG12, SEMA6D, NTNG1, BMPER, TUB, PLPP7, PRRX1, ATP10A,
SLC39A8, GASK1A, CYP2J34, AZGP1, NEXMIF, NUDT17, APOBEC3B, MIR30D, ZFP14, DNAJA4, MIR1285, NKG7, PALM2AKAP2, SIX2, NDRG2, CAP2, GPN1, HOXA3, SPATA6, TAF8, IL25, TNS2, PRELID2, MED4, TAF10,
ZNG1, ANAPC7, DOCK11, F1RF63_PIG, MATN1, DNAJC18, UBOX5, ZNF34, ZFP30, ST3GAL4, SAG, A0A287AX26_PIG, FAM177B, TMEM100, MAP2K6, PPM1J, RPAP3, NFKBIE, CHRNA3, CD200R1, GGT7, UPB1, WNT1, URM1, I3LQ36_PIG,
NKAP, TRIM41, NFATC2IP, MARK4, TPST2, PGM3, SDAD1, STOML2, ATOSB, CLMP, HPS4, FCGBP, PARP14, CLCA1, PHYKPL, FRG1, CISH, CHML, GRIK2, RBM14, CBX4, EFS, KIF3B, TST, WBP1,
CBR4, HK3, PNPLA4, GRIPAP1, MTERF1, SYN1, ANAPC10, AK1, MIR23B, TRPC4, DNAJC27, EGFL7, GPATCH1, RBM38, RPS6KA5, PNKP, LOC110259162, GABRP, PIH1D1, HIVEP1, PRF1, CYRIA, NDUFAF7, MAGOHB, CA10,
FBXO39, LOC100626318, HELQ, CHL1, DOP1B, CHD7, TBCE, RASSF1, WFDC5, ZKSCAN8, NME7, MED17, SPCS1, RINL, CSK, NOAZFP, VSX2, LRP12, CAPRIN1, NUAK2, FRMD3, TPPP, HOXA9, MNMIP1, TTC23,
KIF20B, NSRP1, SETD6, MTX1, ASCL4, CDC34, TMA16, MLLT3, PAK1IP1, C19orf54, SLC25A33, CIDEC, TTC9B, SOX21, THNSL2, TNK2, SPINK4, RARS2, MAPK10, FLAD1, SPHKAP, CCDC59, FBXO25, CASZ1, RWDD3,
IGFBP6, CHST15, LOC100154182, MRPS7, NRAP, ECD, TAC3, SSRP1, SPAG5, PTPN18, SAMD5, MCAT, NOC4L, TSR2, POLR3E, F1RXJ8_PIG, LOC100520992, LOC100524737, RRAGD, HAT1, NUDT16, PRDM12, GCKR, GLMN, ZNF787,
TTF2, RGR, ARHGEF25, RWDD2A, LMTK1, CAMK1D, VPS52, F1RI37_PIG, CLIP3, EOGT, BBLN, RFC3, MIR100, LOC100154042, ZKSCAN4, LYPLA2, FAM193A, RBFOX2, RAF1, KPTN, RUSC2, JADE1, PSIP1, A0A5G2QED1_PIG, COIL,
CRTC3, XRRA1, ODF2L, TCTN3, CYSRT1, SLC25A21, PPP1R16B, MAP3K20, HLF, S100G, SLTM, PAPLN, LINS1, NSUN3, CCDC137, KCNJ11, AASDHPPT, RBM15B, MAMLD1, VDAC1, PSD3, NRIP1, CTNNBL1, COQ8A, RRS1,
TMEM170B, A0A5G2R0J5_PIG, ART1, STING1, AIMP2, ERCC6, MUC1, CDC37L1, ISM2, NOC3L, CITED4, PLCL1, MPG, LOC100157987, HIBCH, HTR2A, PDE1C, PDK4, TOMM34, CDC123, A1BG, LRWD1, ZFP92, TCAIM, PRPF31,
NHSL2, CDK11, ZC3H4, ADI1, PTCD3, ZNF697, LTBP2, HMCES, PHKA1, KMT5B, TMEM204, SNX24, IL33, POP4, HOXD9, CHRD, ALDH5A1, SLC45A1, POLR1B, HYAL4, FXN, H2AC1, SYDE2, PLEKHA2, SMUG1,
MIRLET7A-1, MOCS1, NUDT5, SPTY2D1, RPL26L1, C7orf50, LANCL1, EGFL6, KIF23, OSBP2, IL20RA, PSMC2, ST8SIA2, ANAPC11, FTSJ3, KLHL35, CD2BP2, PUS3, E2F5, CCKBR, NSMCE4A, CLDN11, GUF1, RECQL5, RAB4B,
PRIM1, BRICD5, CD248, DCBLD1, INPP5J, KCNQ5, RASL12, AP1S1, KLHL29, HSD11B1L, CACNG6, SH2B1, RNF152, AEN, GPSM3, GOLGA5, LEPROTL1, CCDC82, RERG, ZMAT5, GDPD5, MMP16, JPH4, WDR6, IRAK2,
IMP3, INTS10, COL13A1, ST3GAL5, HTRA3, KCNN4, DTX3, TRAPPC13, ZNF366, PLA2G4A, LOC100623999, PGAM5, COMMD3, POFUT2, KLC4, MCF2, ABHD14A, SLC10A2, VIPR1, SHISA2, LOC100513362, ADPRM, SMCP, CCDC74B, LOC100153240,
ABCA5, XRCC1, SUN1, FCN1, KLF9, MIR214, DOK1, MEPCE, TP23, MRPS5, EMID1, TMEM116, GZMM, GAS6, IMPA1, DHX36, HOXD4, AFG1L, HDAC8, TRAPPC11, ZBTB8A, SOST, MDFI, FBXO31, CMTM7,
BCL10, NOPCHAP1, TTC27, MRPS30, C4H1orf52, RBAK, ABCA3, MRPL36, PPP1R21, CFAP65, MIR484, PIANP, ALDH2, MLST8, FBXL18, ORAI1, BUD31, MANSC4, VPS26C, ZNF521, GRPEL1, DSTYK, TRNT1, CDH24, NXT1,
HHAT, NR6A1, SKOR2, L3MBTL2, PEX2, F1RWE6_PIG, MGAT4C, SCTR, GNRHR2, SOWAHB, TMEM54, LOC100620521, AKT1S1, DCUN1D4, FXYD5, C2CD2L, VARS2, LHX6, SNAP91, TNFAIP8, TTC39B, TOPORS, LARS2, PMEPA1, LGI3,
TMEM160, PM20D2, CSNK1G2, SCAI, ZNF518A, LRIG3, UTS2, SLC28A3, ADAMTS5, SMYD1, MYPOP, TOMM20L, NRIP3, E2F3, ZNF410, ACSF2, LOC100510975, CASP8, PNOC, TMEFF2, AMN, NAA16, PIK3R4, ARHGEF10L, PDGFB,
MTMR4, ST6GAL2, C20orf27, C9, DISP3, MYCL, DHX29, RMND1, AMIGO2, ME3, EML2, ssc-miR-365-3p, PLAA, ABCC1, SOCS7, QRSL1, NTRK3, NCKAP1L, PTPN23, LOC100513800, GRIK3, SMG9, LOXL1, C15H2orf69, OAS1,
CALY, NLN, IFT88, CLMB, TJAP1, MIR652, ZNF277, SLC8A2, HECA, ZNF395, UBE2D4, CPT2, DYNC1I1, TMEM151B, TMEM234, CCSAP, NT5E, CYP4V2, N4BP2L2, RPL10L, TBC1D8, EDA, LOC100515551, KCNG2, PTPA,
ARHGEF28, ERI2, ZNF182, SCRN1, SCAMP5, SHPRH, VPS13A, CBX8, PIBF1, CNTFR, DIAPH3, RGS12, DYNLT3, MIR27A, ELMOD2, PPP1R26, SYNDIG1, VEGFC, GFRA1, LOC110258131, PDCL, AK4, SERTAD1, TEX11, RAMP1,
FBXO4, FAM169A, KYNU, NOLC1, ZBTB7B, DPM2, NSD1, PPOX, GNG14, OVOL1, FASTKD3, TRPV4, SNAPC1, CADM3, EXOC3L2, XKR4, STMN2, E2F6, ST6GALNAC6, CEACAM16, HSPB9, PPP2R3A, ANKRD22, P3H2, RTF2,
CX3CR1, DIS3, THEMIS2, NEK3, TDRD3, SSTR1, PANX1, A0A287ANG8_PIG, PTGES3, CCL17, USP2, DPF3, ADGRG7, THAP4, CNST, FBXO40, NAPB, LACTB2, PLXNB1, PKP1, RBPMS2, CTNNBIP1, ZSWIM1, SDR42E1, TMEM26,
ZNF511, ZNF322, AGTR2, SNRPC, KCTD1, TAMM41, CSPG4, POLR1A, HLTF, ssc-miR-139-5p, ACTR6, CTH, HEYL, SP7, MACROH2A2, DLL4, SYTL1, DLG3, CCDC126, SCRT1, LOC100512926, KCND3, RGS6, GTF3A, MRPL22,
MCM4, CDK5RAP2, NCALD, PCED1B, TERF2IP, WNT2B, FLT3, LRFN3, FAM178B, RPS27L, MGAT2, ADGRL3, TRIM15, A0A5G2R693_PIG, RIMKLA, ZC3H12C, CTRB2, PLA2G1B, SCO2, SMOX, METTL4, BRMS1L, PKD1, ENTREP3, CCDC24,
STRA8, UNC45B, RFX3, RIPK3, HMX2, HOXD3, TXNRD2, KLHL14, DBNDD1, CLCC1, TCFL5, PLCG1, LOC100624226, AGTPBP1, PDZD11, CFAP70, NUP54, SPATA18, PKDCC, C8orf34, GON4L, NUDCD3, TMEM229B, FGGY, ABCA6,
POGLUT3, TELO2, SACK1F, SPICE1, TOX3, DENR, PSMD14, ECHDC3, SYNJ2, MRPL10, ATXN2L, ROBO1, DFFB, NR5A1, SYNGR3, KIF17, XRCC5, SFRP2, SERPINB8, GCNT4, CDC20, SLC2A2, PPIL1, NR5A2, MEIS2,
CLDN23, LHFPL1, PATZ1, WDR24, SUSD1, TUFT1, LLPH, MCPH1, DYNC1LI1, BDH2, DCBLD2, NEURL1, NENF, HEY1, LRRC32, IFT122, SEC61G, BAHD1, DBNL, PLA2G3, MACO1, NTF4, DUSP2, PTK2B, DYNC2H1,
TFAP2C, NPFF, CLEC3B, SLC66A2, RBP1, GALNT16, EAF2, NNT, LOC100519506, MICALL1, SLCO5A1, DUSP28, GRAMD4, RAPGEF5, GATB, ACKR1, KLHDC4, MAP3K8, SEC14L5, FKBP3, PDE7B, C2CD3, LHFPL7, PDIK1L, BMAL2,
NGFR, NOXO1, UTP14A, PTRH1, THBS2, IGSF1, SRGAP1, SOCS1, PHF14, UPK2, GPD1, XPA, DNAH9, SLAIN1, CELF1, MICAL1, SDCCAG8, ND6, LMNB2, SPRYD4, LOC100522569, BLTP2, UTP20, MOB4, SH3BP5,
LAMB3, ERICH1, FUOM, PRKRA, GPR173, KIF11, LOC100516036, KCNMB1, CELSR3, LMX1B, PDYN, CHRDL1, PLAG1, RNF138, PHF10, PACC1, APOA1, ELP1, C17H20orf202, CPNE8, PRPSAP2, SFI1, BBS12, THAP3, P3H3,
PENK, ADAMTS7, ADCK1, ARSB, LIN7B, FEM1C, PCID2, EPHA1, SYNJ1, ARHGAP36, TRAF3, ERO1B, IPO4, NAGLU, MARCHF8, MDC1, SENP2, GORAB, LOC100525471, UBXN8, MVK, COMMD2, BACH2, CLK3, HOXB5,
RFC1, RAD51B, SEPHS1, MOK, TUBAL3, FAM78B, PGAM2, TMEM201, ITM2A, GRAP2, ZNF134, TOMM40, ITPKC, CD274, ssc-miR-2366, PAQR9, PIEZO2, SMAD9, FAM221B, RMC1, SGTB, SLC11A1, ADAM22, ACOT7, ALDOC,
ssc-miR-296-5p, KLHL12, HPSE2, RAP1GDS1, ARHGAP44, PFKFB4, GFRA2, RASA2, ARL6, SLC75A1, PHYHD1, DISP2, DIO3, LRP11, FAS, LOC100517649, JPH2, LOC100523624, CNKSR3, EME1, ZMAT3, STXBP6, BAG4, BPIFB2, FAM149A,
MTF2, LOC110255204, CRTAP, CLEC11A, MAGEL2, LYPD1, UBE2G2, CD209, HSPBAP1, LOC106504189, POLR1E, IL22RA1, AACS, CERS6, PLIN3, ACKR5, CKAP2, RAB27A, NDUFA1, PRKD2, ANKS6, KCNJ2, KIAA0513, TTC39C, ZWILCH,
RSRC1, DSE, LOC100524431, EPHA7, NCF1, IL11RA, LINGO1, APEX2, CIITA, F12, PIGX, DAP3, DEF6, SRRD, NXT2, RCBTB2, LOC100521140, MIR218-1, FAM237A-2, LOC100152940, NSL1, MTOR, FANCE, RAB25, ALOX5AP,
HOXB4, SPATA17, UTP4, LOC100737912, TNC, PER1, HOXA13, PAQR6, SFT2D2, NIP7, SNX12, GMPR, CDPF1, VSTM2A, WRNIP1, HLX, BLVRA, PRXL2C, SUPT3H, MIR124A-2, JAK2, HEATR6, PCK2, VMA22, PHETA1
